microRNA set: GO0035094 response to nicotine
Species: Homo sapiens
Database: miEAA, miRWalk GO mature

microRNAs (64):
- hsa-let-7a-5p
- hsa-let-7d-5p
- hsa-let-7f-5p
- hsa-let-7g-5p
- hsa-let-7i-5p
- hsa-miR-1-3p
- hsa-miR-103a-3p
- hsa-miR-122-5p
- hsa-miR-124-3p
- hsa-miR-125b-5p
- hsa-miR-128-3p
- hsa-miR-136-5p
- hsa-miR-141-3p
- hsa-miR-143-3p
- hsa-miR-148a-3p
- hsa-miR-148b-3p
- hsa-miR-153-3p
- hsa-miR-155-5p
- hsa-miR-15a-5p
- hsa-miR-15b-5p
- hsa-miR-16-5p
- hsa-miR-17-5p
- hsa-miR-181a-5p
- hsa-miR-181b-5p
- hsa-miR-181c-5p
- hsa-miR-181d-5p
- hsa-miR-182-5p
- hsa-miR-192-5p
- hsa-miR-195-5p
- hsa-miR-196a-5p
- hsa-miR-196b-5p
- hsa-miR-199a-5p
- hsa-miR-200a-3p
- hsa-miR-200b-3p
- hsa-miR-200c-3p
- hsa-miR-204-5p
- hsa-miR-20a-5p
- hsa-miR-21-5p
- hsa-miR-215-5p
- hsa-miR-24-2-5p
- hsa-miR-26b-5p
- hsa-miR-296-5p
- hsa-miR-29a-3p
- hsa-miR-29b-3p
- hsa-miR-29c-3p
- hsa-miR-30a-5p
- hsa-miR-30b-5p
- hsa-miR-32-5p
- hsa-miR-335-5p
- hsa-miR-338-3p
- hsa-miR-340-5p
- hsa-miR-34a-5p
- hsa-miR-34b-3p
- hsa-miR-34b-5p
- hsa-miR-34c-5p
- hsa-miR-365a-3p
- hsa-miR-375-3p
- hsa-miR-429
- hsa-miR-449a
- hsa-miR-451a
- hsa-miR-630
- hsa-miR-7-5p
- hsa-miR-96-5p
- hsa-miR-98-5p
